LIN28B (lin-28 RNA binding posttranscriptional regulator B)
Homo sapiens, ChEA3 tissue library, breast

Content: genes co-expressed with the factor in samples of this tissue

Co-expressed genes (300):
IRS4, RP6-24A23.6, CRYGD, RP11-703I16.2, BEND4, HOXD13, POU4F1, CALCB, IGF2BP1, RADX, LRCH2, GDF7, GPR50, ZCCHC12, DASS-161H22.6, HOXD11, HEY1, CCDC181, HPCAL4, ADAMTS1, HOXB9, UTS2R, IFNA11P, SLIT2, HOXB6,
ADAM11, LINC02693, DFFA, ZNF711, RP11-616M22.9, OTUD3, GSTM3P1, AC079781.5, ABCB10P4, FHAD1, ABCB10P3, ZNF280A, IGLCOR22-1, AC243734.1, CSRP2, FBXL21P, ADD2, ATP6V1G2-DDX39B, ISL2, CDC7, RP11-536P16.4, RPS15, ALDH1A2, AMOT, OSTN,
CECR2, HPRT1P1, AC126365.1, RAG1, LVRN, DMBX1, RNASEH1P1, FOXG1, DPRX, HAUS6, COCH, SOHLH2, NBEAP1, RP11-420O16.2, TMEM132E, CACNB4, IGLVIVOR22-1, GPR63, MEIOC, CKB, PRPS1, SALL1, KLHL15, SALL3, NPAS1,
ARL17A, RPL36A, DNAH8, IGHVII-44-2, RP11-244B22.7, RP13-726E6.2, DPPA2, NDUFAF7, CGB1, TCEANC2, GTSF1, BRCA1, SLC47A1, SRSF12, NAA11, XRCC2, CHRNA7, DBF4B, SKP2, NUDT10, RP11-32B5.2, TMEFF1, SLC7A3, CTB-60B18.6, NEFL,
NDRG4, TMEM52B, CTD-2015B23.2, RP11-697E23.1, LINC02210, EPB41, DNAJC7, CD44, COX7B2, IGHVIII-38-1, RP11-1113L8.2, CCDC163, NUGGC, MRPL42, LRRC4B, USP28, ALKAL1, RP11-467L19.6, IGHV3-42, EYA3, SLC28A2, SERBP1, GOLGA8T, DPYSL5, CSNK1E,
PAX6, EYA4, CCDC32, MRE11, CREG2, ANKRD62, APIP, OR51B5, DNAH7, GYG2P1, FERRY3, CTC-281F24.3, NPAP1P3, AC087499.7, TPRX2, SGTB, IGLVI-38, CNTN5, LYRM7, WDR17, AC092566.1, BARHL2, CDIN1, C10orf71, UPK1B,
ARL10, VENTX, SLCO1A2, CEP112, MMS22L, CDH18, CDKL2, CCDC77, DDX53, ANO5, HERC2P4, PMAIP1, AP1B1P2, LAMB4, MTBP, RP1-97D16.1, CPSF1P1, TUB, SP9, HMX2, ZFP64, FTLP12, C17orf75, LRRK1, UCHL1,
CDH7, TTC34, DLEU1, ABCG4, DUSP9, CYP4F3, CENPV, DCAF16, SCN3B, ICA1L, GINS3, AC091180.1, ZNF850, INTS4P1, HMG20A, KCNAB3, RGS9, TMEM255A, DBT, DNAH10, HLA-L, GOLGA6L22, PTH2R, C2orf92, RAD51D,
RP11-529J17.5, PTCH1, PLA2G2C, MNS1, ZNF440, NLRP11, SNX5, DNAL1, SLC24A4, TUBE1, ADGRG2, KRT18P41, TMEM130, CYB5R5, FBXO3, ZDBF2, PSG8, MOGAT3, ZNF385C, CCNB3, CRYBB2P1, IGFL4, PRKD3, RSPH4A, LRMDA,
E2F3P2, RP11-111M22.2, OTUD7A, ASB18, CALB1, DNAJC24, IDO2, KCTD19, PSAPL1, SLC26A8, AP3B2, LRRC57, GID4, SNCB, RAB33B, RP11-566K19.5, TEX35, WDR31, DHODH, MOV10L1, AGPS, FBL, SLC35F1, EFCAB12, HHLA1,
ZNF169, MKRN9P, PLCXD1, ATP10B, NOX5, CHORDC1, RP11-10O17.1, C4BPB, DDX43P1, VENTXP4, MGARP, MTF2, UGT1A10, HECW1, RP11-484L7.2, POLR3KP2, KIAA1958, RNF125, SUMO1P1, OR4K4P, CDH8, CLXN, RP11-244E17.1, MED9, SPATA33,
MTND3P20, NXPE1, MTO1, ASIC1, FAM90A13, NPHP1, ZNF8, PSMC3IP, GSG1, MRPS5, PTPN20, IZUMO1, SCAI, CSPG4P12, AL023806.1, ALG11, RP11-382D8.5, RGPD5, SULT1C2, ALK, TPRXL, OLA1P3, FAM161A, ZNF326, CEP57L1
